# sphingomyelin synthase activity

Organism: Drosophila melanogaster
Source: Gene Ontology annotations
Aspect: molecular function
Evidence codes: IBA biological aspect of ancestor; IDA direct assay

Catalysis of the reaction: 1,2-diacyl-sn-glycero-3-phosphocholine + ceramide = 1,2-diacyl-sn-glycerol + sphingomyelin.

Genes annotated directly (1):
- SMSr (Sphingomyelin synthase related): enables, IDA PMID:19506037; IBA

Identifier: GO:0033188
Parent terms: is a phosphotransferase activity, for other substituted phosphate groups
